Disease: Kaposi's sarcoma
Species: Rattus norvegicus
Database: Alliance of Genome Resources disease annotations
Description: A connective tissue cancer that derives from lymphatic endothelium, and derives from spindle cells, results in formation of vascular channels that fill with blood cells, has material basis in Human herpesvirus 8 (Rhadinovirus humangamma8).
Identifier: DOID:8632
Synonyms: Kaposi sarcoma; Kaposis sarcoma; multiple idiopathic pigmented hemangiosarcoma
Parent terms: is a sarcoma; is a connective tissue cancer; is a Herpesviridae Infections; is a Vascular Tissue Neoplasms
Evidence codes: IEA electronic annotation

Associated genes (6):
- Bptf (bromodomain PHD finger transcription factor): implicated via orthology, IEA based on BPTF (Hsa)
- Fgfr2 (fibroblast growth factor receptor 2): marker via orthology, IEA based on FGFR2 (Hsa)
- Kir3dl1 (killer cell immunoglobulin like receptor, three Ig domains and long cytoplasmic tail 1): implicated via orthology, IEA based on KIR3DS1 (Hsa)
- Fgf2 (fibroblast growth factor 2): implicated via orthology, IEA based on FGF2 (Hsa)
- Rac1 (Rac family small GTPase 1): implicated via orthology, IEA based on RAC1 (Hsa)
- Il6 (interleukin 6): implicated via orthology, IEA based on IL6 (Hsa)
